PMC8113812 F3
Homo sapiens, Enrichr library PFOCR Pathways 2023

Study: PMC8113812
Set type: genes read from a pathway figure of a published paper
Resource: https://pfocr.wikipathways.org/

Genes (12):
- MYD88 (MYD88 innate immune signal transduction adaptor)
- MTOR (mechanistic target of rapamycin kinase)
- FAS (Fas cell surface death receptor)
- BAX (BCL2 associated X, apoptosis regulator)
- TLR7 (toll like receptor 7)
- SOCS1 (suppressor of cytokine signaling 1)
- MPO (myeloperoxidase)
- TNF (tumor necrosis factor)
- BAD (BCL2 associated agonist of cell death)
- PDK1 (pyruvate dehydrogenase kinase 1)
- HMGB1 (high mobility group box 1)
- IL4 (interleukin 4)
